COMPARTMENTS Text-mining Protein Localization Evidence Scores
Organism: Homo sapiens
Source: Harmonizome
gene-cellular compartment co-occurrence scores from text-mining biomedical abstracts

## chloroplast large ribosomal subunit
The large subunit of a ribosome contained within a chloroplast. (Gene Ontology, GO_0022628)
Genes: YME1L1

## linc complex
Genes: SUN1, TERF1, MYB, DCTN1

## myosin iv complex
A myosin complex containing one or more class IV myosin heavy chains and associated light chains; myosin IV is relatively uncharacterized, but is predicted to have a single motor domain, one IQ motif and a tail with a Myosin Tail Homology (myTH4) domain homologous to that in the tails of myosins VII and XV. (Gene Ontology, GO_0031474)
Genes: MYO7A, EPB41, SRC

## dna ligase iii-xrcc1 complex
A protein complex that contains DNA ligase III and XRCC1, and is involved in base excision repair. (Gene Ontology, GO_0070421)
Genes: NTHL1, ERCC5, LIG3, LIG4, XRCC1, LIG1

## early recombination nodule
An electron dense structure that is associated with meiotic chromosomes in leptotene or zygotene during meiosis I. (Gene Ontology, GO_0005714)
Genes: RAD51, MLH1, ATM

## cysteine synthase complex
Cysteine synthase is a multienzyme complex made up, in E. coli, of the heteromeric hexamer serine acetyltransferase and the homodimer O-acetylserine (thiol)-lyase A. (Gene Ontology, GO_0009333)
Genes: CASD1, GFM2, LCN1

## methyl-tetrahydromethanopterin:coenzyme m methyltransferase complex
A protein complex consisted of eight polypeptides. This complex catalyzes the formation of methyl-coenzyme M and H4MPT from N5-methyl-H4MPT and CoM during methanogenesis. (Gene Ontology, GO_0044677)
Genes: MTR, NR3C2

## mannosyltransferase complex
A complex that posseses mannosyltransferase activity. (Gene Ontology, GO_0031501)
Genes: POLI

## meiotic spindle pole body
The microtubule organizing center on a spindle that forms as part of meiosis; functionally homologous to the animal cell centrosome. (Gene Ontology, GO_0035974)
Genes: PCNT

## ascospore wall
The specialized cell wall of the ascospore (spore), which is the product of meiotic division. Examples of this component are found in Fungi. (Gene Ontology, GO_0005619)
Genes: GCN1, PIGC, TREH, ALB

## nrd1 complex
A complex that functions in transcription termination of RNA polymerase II transcribed non-coding RNAs. This complex interacts with the carboxy-terminal domain (CTD) of PolII and the terminator sequences in the nascent RNA transcript. In yeast this complex consists of Nrd1p, Nab3p, and Sen1p. (Gene Ontology, GO_0035649)
Genes: ZNF512, RPL9, DDX21

## viral assembly intermediate
Specific locations and structures in the virus infected cell involved in assembling new virions. (Gene Ontology, GO_0019037)
Genes: KARS1, APOBEC3G, CD4

## hrd1p ubiquitin ligase complex
A multiprotein complex that recognizes and ubiquitinates proteins with misfolded luminal and membrane domains during ER-associated protein degradation (ERAD). In S. cerevisiae, this complex contains the ubiquitin ligase Hrd1p. (Gene Ontology, GO_0000836)
Genes: UBE2H, PRKN

## merozoite dense granule
Electron-dense organelle with a granular internal matrix found throughout the merozoite life cycle stage of apicomplexan parasites; contains proteins destined to be secreted into the parasitophorous vacuole following parasite invasion of a host cell. (Gene Ontology, GO_0020026)
Genes: PCSK6

## chloroplast ribulose bisphosphate carboxylase complex
A complex, located in the chloroplast, containing either both large and small subunits or just small subunits which carries out the activity of producing 3-phosphoglycerate from carbon dioxide and ribulose-1,5-bisphosphate. An example of this component is found in Arabidopsis thaliana. (Gene Ontology, GO_0009573)
Genes: HSPD1, DNAH8

## endonuclear canal
A membrane-bound structure present in the nucleus of a spermatozoon. There is variation in the number of endonuclear canals between sperm of different organisms, and some species lack these structures altogether. The endonuclear canal may provide a supporting role for the sperm nucleus, and originates during spermiogenesis from an invagination of the nuclear envelope. (Gene Ontology, GO_0035843)
Genes: ACR

## medial cortical node
A protein complex that contains the mid1, cdr2, wee1, klp8, and blt1 proteins, and is involved in contractile ring localization. Medial cortical node complexes appear as cortical dots in the middle of the cell during interphase, and function to recruit other ring components in early mitosis. (Gene Ontology, GO_0071341)
Genes: ANLN, PLK1, CDK1

## extracellular space of host
The space within a host but external to the plasma membrane of host cells, e.g. within host bloodstream. (Gene Ontology, GO_0043655)
Genes: RTP1, YME1L1

## synaptic vesicle lumen
The volume enclosed by the synaptic vesicle membrane. (Gene Ontology, GO_0034592)
Genes: SLC32A1, ATP12A, NSF, ATP4A, DNAH8

## micropinosome
A membrane-bounded, uncoated intracellular vesicle formed by the process of micropinocytosis. (Gene Ontology, GO_0044353)
Genes: CPS1, OTC, FTL, FTH1

## nephrocyte diaphragm
A specialized cell-cell junction found between nephrocytes of the insect kidney, which is adapted for filtration of hemolymph. The insect nephrocyte is anatomically and functionally similarity to the glomerular podocyte of vertebrates. (Gene Ontology, GO_0005917)
Genes: KIRREL1, NPHS1, NPHS2, CD2AP, TJP1

## ccr4-not core complex
The core of the CCR4-NOT complex. In Saccharomyces the CCR4-NOT core complex comprises Ccr4p, Caf1p, Caf40p, Caf130p, Not1p, Not2p, Not3p, Not4p, and Not5p. (Gene Ontology, GO_0030015)
Genes: PARN

## lysosomal multienzyme complex
A protein complex found in the lysosome that contains beta-galactosidase, cathepsin A, alpha-neuraminidase and N-acetylgalactosamine-6-sulfate sulfatase, and is involved in glycosaminoglycan catabolism. (Gene Ontology, GO_0070559)
Genes: CTSA, NEU1, GLB1

## golgi cisterna membrane
The lipid bilayer surrounding any of the thin, flattened compartments that form the central portion of the Golgi complex. (Gene Ontology, GO_0032580)
Genes: MAN2A1, MGAM

## potassium ion-transporting atpase complex
Protein complex that carries out the reaction: ATP + H2O + K+(out) = ADP + phosphate + K+(in). It is a high affinity potassium uptake system. The E. coli complex consists of 4 proteins: KdpA is the potassium ion translocase, KdpB is the ATPase, and KdpC and KdpF seem to be involved in assembly and stabilization of the complex. (Gene Ontology, GO_0031004)
Genes: WNK1, PAX4, DNAH8, TSKU, ATP11A

## anthranilate synthase complex
A heterotetrameric enzyme complex made up of two components I and two components II. Catalyzes the formation of anthranilate, pyruvate and L-glutamate from chorismate and L-glutamine. (Gene Ontology, GO_0005950)
Genes: PC, GLS, GLS2, MGAM

## ascus epiplasm
Ascus cytoplasm that is not packaged into ascospores. (Gene Ontology, GO_0072324)
Genes: TREH

## myosin viii complex
A myosin complex containing a dimer of class VIII myosin heavy chains and associated light chains. Myosin VIII is predicted to be dimeric, and contain an unusual 100-190 residue N-terminal extension prior to their motor domains, 3-4 IQ motifs, a short region (~70 residues) of predicted alpha-helical coiled coil and a C-terminal domain. (Gene Ontology, GO_0031478)
Genes: KDELR1, CALR, ARF1

## germline ring canal
Germline specific intercellular bridge. During cyst formation in insects, ring canals interconnect the cells of the cyst, facilitating the passage of cytoplasmic components between cells. (Gene Ontology, GO_0045172)
Genes: KLHL2, ANLN, CUL3, FLNB, FLNC, FLNA

## trna-intron endonuclease complex
A protein complex that catalyzes the endonucleolytic cleavage of pre-tRNA, producing 5'-hydroxyl and 2',3'-cyclic phosphate termini, and specifically removing the intron. (Gene Ontology, GO_0000214)
Genes: TSEN54, TSEN34, TSEN2, VRK1

